ZNF587B (zinc finger protein 587B)
Homo sapiens, ChEA3 tissue library, endocrine glands

Content: genes co-expressed with the factor in samples of this tissue

Co-expressed genes (300):
CEP19, HDDC3, DUSP28, CRX, RP11-390M11.1, FRG2C, ADGRD2, MKRN3, FNBP1P1, MAPDA, MYL10, RP11-226E21.4, KIR3DX1, RP11-551L14.4, MAP4K2, ZNF483, CATSPER2, RP11-123C21.2, KRT18P38, RIPPLY3, TIPE3, SLC12A3, ZNF713, PPARA, RP11-292B8.2,
SLC52A1, HMGB1P21, UTF1, OR2R1P, NUCKS1P1, TRIM60P13, OTX2, KRT18P46, TPTE2P3, RP1-321E8.5, SLC25A14P1, AK4P6, CTD-2132H18.5, SEPTIN10P1, ZSCAN5B, RP11-726G23.12, AC005255.5, KRT16P3, STRA8, TLK2P1, KRT18P16, KRT18P25, ST13P2, CCL3L1, PANO1,
TEX14, FAM193A, KRT18P65, ATF4P3, AAMDC, APOOP5, KRT18P55, EZHIP, CNBP, GCKR, RGR, RP11-50D9.1, SPANXN1, CPEB3, ZNF681, RP11-9J18.1, FABP5P11, ZNF723, TIPE1, AC092718.1, SMARCAL1, MEIOB, RBM46, DEPDC4, RPL21P119,
CNOT10, WHR1B, RPL21P10, LIN28A, ZNF90, HNRNPA1P8, GDPGP1, THAP11, RP11-458F8.3, RP11-1396O13.2, ANKRD45, MTND5P13, ACY3, ACVR2A, IGHVII-20-3, CCL3, CLPS, IRX5, CYCSP45, BLOC1S1, ATP6V0A4, RASSF6, ZC2HC1B, CXXC4, AC138645.2,
RP11-67P15.1, CCDC121, XAGE5, CICP27, SLC35E2A, THAP8, DSG3, MXRA5Y, ST13P18, SEC11B, NEGR1, C15orf40, GSTT4, USP49, MMS22L, S100PBP, KLF17, PSMC1P11, GAPDHP32, FRG1GP, RP11-365F18.3, ZSCAN4, RP11-624J6.2, NECAB1, RP3-403A15.1,
ZNF107, RP11-346D6.4, SPINK2, RHD, DOC2A, RPL17P44, CTNNA2, CEP63, GRK4, BIK, C16orf95, RAB3A, MANEAL, PKD2L2, GNG4, RP11-1016B18.1, OSBPL5, CLDN18, FFAR4, RP11-188I24.1, PSMA8, ZNF735, GSTA2, LGALS14, ANP32BP1,
SEPTIN1, RPL31P61, SIM2, BMP3, ERVFRD-1, PNPT1, DAZL, GOLGA8R, ZNF788P, PPP2R3B, CDHR2, FCRL1, RD3, AC010468.1, GRAMD4P3, HAP1, TOGARAM2, TEX9, CTH, C1orf167, CH17-60O17.11, IGHVII-44-2D, NDE1P2, TMEM17, GSTO2,
GPR21, DENND10P1, AC016712.2, ZNF93, STX2, AC073900.4, RP11-543P15.1, PCYT1B, RP11-34P1.1, LARS2, GSTCD, BPNT1, ATP5F1EP2, RBM28, ZNF829, RP11-453N18.1, NDST4, EXOC1, BRCA1, SLC33A1, BCAS4, ARID4B, RP11-64C12.3, FAM9B, SSTR2,
KLHL32, DNAJC5B, SPATA3, CPS1, NUDT18, NLRP3, AUNIP, ANKRD18CP, ENO1P1, RPL34P1, ZFP42, ASPA, GPLD1, CLEC14A, PPP5D1P, PCDH9, RPL7AP64, YBX1P10, RP11-619A10.1, RP11-405L18.4, C2orf81, PRDM15, SH2D6, ZNG1E, KHDC3L,
RP11-887P2.3, VN1R1, ZNF552, RP11-566K19.12, GTF2IP13, FDX1P1, TADA2A, PRKN, SCLY, TCEAL5, MORN3, TEKT3, SLC19A3, SULT1C4, DYDC1, OR6K1P, RPS24P8, FFAR1, GRB14, C14orf39, MAGEH1, SPDL1, ZNF799, EPPIN, NFATC2IP,
SCRG1, RAD9A, TAF12, PFN1P1, GBP6, MUC21, FTH1P21, ZBTB25, RP11-350G24.2, REC8, F2RL3, CYB5R5, AC079834.1, APOBEC3A, METTL15, ESR2, MITD1, DNAJC19, LRRC37A, RTKN2, CTD-2554C21.2, PSMD10P2, GRIP1, NPHP1, VPS4B,
ENAM, RPS14P8, ANKRD12, PAGR1, H2BC1, AC091493.1, UBE2L5, MTND4P35, FTH1P5, MEFV, MTND4P6, SMYD4, CCS, RPL21P43, MTRNR2L13, GRIN3B, FBXO43, CLEC7A, FAM110D, DGKA, FAH, RP11-705C15.2, SYN3, ZSCAN12, CACNA1A
